Organism: Homo sapiens
Source: miEAA, NPInter mature

microRNAs (8):
hsa-miR-15a-3p, hsa-miR-1972, hsa-miR-219a-1-3p, hsa-miR-3127-5p, hsa-miR-586, hsa-miR-589-3p, hsa-miR-876-3p, hsa-miR-940

microRNA set: C17orf97
